GO term: regulation of female gonad development
Species: Mus musculus
Database: Gene Ontology annotations
Description: Any process that modulates the frequency, rate or extent of female gonad development.
Identifier: GO:2000194
Synonyms: regulation of ovarian development; regulation of ovary development
Parent terms: is a regulation of gonad development; is a regulation of multicellular organismal development
Regulates: regulates female gonad development
Child terms with annotated genes: negative regulation of female gonad development (3); positive regulation of female gonad development (3); regulation of progesterone secretion (4)
Aspect: biological process
Evidence codes: IGI genetic interaction; IMP mutant phenotype

Genes annotated directly (2):
- Insr (insulin receptor): involved in, IGI with Igf1r PMID:23300479
- Nupr1 (nuclear protein transcription regulator 1): acts upstream of or within, IMP (regulates female gonad development) PMID:18495683

Further genes annotated to more specific terms (7):
- Wt1 (WT1 transcription factor)
- Zfpm2 (zinc finger protein, multitype 2)
- Runx1 (runt related transcription factor 1)
- Mfn2 (mitofusin 2)
- Nr5a1 (nuclear receptor subfamily 5, group A, member 1)
- Gdf9 (growth differentiation factor 9)
- Retn (resistin)
